# plasma membrane organization

Organism: Canis lupus familiaris
Source: Gene Ontology annotations
Aspect: biological process
Evidence codes: IBA biological aspect of ancestor; IEA electronic annotation

A process that is carried out at the cellular level which results in the assembly, arrangement of constituent parts, or disassembly of the plasma membrane.

Genes annotated directly: involved in, IEA (11):
BAIAP2L2, MTSS1, FER1L6, MTSS2, MYOF, ANK3, DYSF, BAIAP2, BAIAP2L1, NHERF1, FER1L5

Genes annotated directly: involved in, IBA; IEA (4):
FER1L4, OTOF, TLCD1, TLCD2

Further genes annotated to more specific terms (69):
ABCD1 ABCD2 ANO4 ANO6 ANO7 ANO9 ARL8B ARV1 ATG9B BIN2 BIN3 CAV1 CAV2 CAV3 CAVIN2 CHMP1A CHMP2A CHMP2B CHMP3 CHMP4A CHMP4C CHMP7 CLN3 CLPTM1L CLU
DEGS1 DMKN FA2H HDAC3 ILK IQGAP1 LOC100688853 LOC486082 MAFB MICALL1 MYH9 MYRF NDRG1 PACSIN1 PACSIN2 PACSIN3 PALS1 PLEC PLSCR1 PLSCR3 PLSCR4 PLSCR5 PRX PTPRC RAB3A
SERINC3 SERINC5 SMPD1 SNX18 SNX33 SNX9 STX2 STX4 SYT11 SYT7 SYTL4 TMEM41B TRPC5 UGCG VMP1 WHAMM XKR4 XKR7 XKR8

Identifier: GO:0007009
Synonyms: plasma membrane organisation
Parent terms: is a membrane organization; part of endomembrane system organization
Child terms with annotated genes: plasma membrane repair (17); plasma membrane phospholipid scrambling (20); T-tubule organization (3); myelin maintenance (10); plasma membrane raft localization (1); plasma membrane raft organization (8); regulation of plasma membrane sterol distribution (1); plasma membrane tubulation (12); cornified envelope assembly (6)
